# mitotic cytokinesis checkpoint signaling

Organism: Sus scrofa
Source: Gene Ontology annotations
Aspect: biological process
Evidence codes: IBA biological aspect of ancestor; IEA electronic annotation; ISS sequence or structural similarity

A signaling process that contributes to a mitotic cell cycle checkpoint that detects a defect in cytokinesis and prevents further rounds of nuclear division until cytokinesis is completed.

Genes annotated directly (3):
- AURKB (aurora kinase B): involved in, ISS
- VPS4A (vacuolar protein sorting 4 homolog A): involved in, IEA
- ZFYVE19 (zinc finger FYVE-type containing 19): involved in, IBA; IEA

Identifier: GO:0044878
Synonyms: mitotic cytokinesis checkpoint; signal transduction involved in mitotic cytokinesis checkpoint; signaling pathway involved in mitotic cytokinesis checkpoint; signalling cascade involved in mitotic cytokinesis checkpoint
Parent terms: is a mitotic cell cycle checkpoint signaling; is a negative regulation of G2/M transition of mitotic cell cycle
